heart septal defect
Mus musculus, Rat Genome Database disease ontology annotations

Abnormalities in any part of the HEART SEPTUM resulting in abnormal communication between the left and the right chambers of the heart. The abnormal blood flow inside the heart may be caused by defects in the ATRIAL SEPTUM, the VENTRICULAR SEPTUM, or both.

Identifier: DOID:1681
Synonyms: cardiac septal defects; congenital heart septal defects; congenital septal defect of heart; heart septal defects; septal defect
Parent terms: is a congenital heart disease
Child terms with annotated genes: syndromic microphthalmia 2 (1); ventricular septal defect (257); atrial heart septal defect (274); Aortopulmonary Septal Defect (15); HEART AND BRAIN MALFORMATION SYNDROME (1); CHOPS Syndrome (1)
Further genes annotated only to more specific terms: 412
Evidence codes: IMP mutant phenotype; ISO sequence orthology

Genes annotated directly (9):
- Bmpr2 (bone morphogenetic protein receptor type 2): ISO PMID:21070126
- Cited2 (Cbp/p300-interacting transactivator, with Glu/Asp-rich carboxy-terminal domain, 2): ISO from CTD PMID:16287139
- Creld1 (cysteine-rich with EGF-like domains 1): susceptibility, ISO PMID:12632326
- Mtrr (5-methyltetrahydrofolate-homocysteine methyltransferase reductase): ISO PMID:22179537
- Nkx2-5 (NK2 homeobox 5): ISO PMID:12112663
- Pcsk5 (proprotein convertase subtilisin/kexin type 5): ISO from CTD PMID:18519639
- Pitx2 (paired-like homeodomain transcription factor 2): IMP PMID:23361844
- Tbx2 (T-box 2): ISO PMID:30525309 | susceptibility, ISO PMID:30262811
- Tll1 (tolloid-like): IMP PMID:10331975
